microRNA set: GO0032703 negative regulation of interleukin 2 production
Species: Homo sapiens
Database: miEAA, miRWalk GO mature

microRNAs (21):
hsa-miR-148b-3p, hsa-miR-766-3p, hsa-miR-26b-5p, hsa-miR-16-5p, hsa-miR-215-5p, hsa-miR-615-3p, hsa-miR-193b-3p, hsa-miR-24-3p, hsa-miR-132-3p, hsa-miR-21-5p, hsa-mir-31, hsa-miR-1-3p, hsa-miR-125b-5p, hsa-miR-29a-3p, hsa-miR-149-5p, hsa-miR-130b-3p, hsa-miR-192-5p, hsa-miR-92a-3p, hsa-miR-125a-5p, hsa-miR-31-5p, hsa-miR-148a-3p
